Organism: Mus musculus
Source: Alliance of Genome Resources curated wild-type expression
Aspect: anatomical structure

Genes expressed here (11):
- Anxa5 (annexin A5): (TS21, knock-in reporter) PMID:11731255
- Papss2 (3'-phosphoadenosine 5'-phosphosulfate synthase 2): (TS21, RNA in situ) PMID:17436279
- Sox9 (SRY (sex determining region Y)-box 9): (TS21, RNA in situ) PMID:12168674
- Gli1 (GLI-Kruppel family member GLI1): (TS21, RNA in situ) PMID:11472848
- Irx1 (Iroquois homeobox 1): (TS21, RNA in situ) PMID:11472848; (TS21, RNA in situ) PMID:10926765
- Trps1 (transcriptional repressor GATA binding 1): (TS21, RNA in situ) PMID:18054290
- Bcl2l1 (BCL2-like 1): (TS21, RNA in situ) PMID:8952545
- Myo9a (myosin IXa): (TS21, RNA in situ) PMID:10409426
- Gli2 (GLI-Kruppel family member GLI2): (TS21, RNA in situ) PMID:11472848
- Irx2 (Iroquois homeobox 2): (TS21, RNA in situ) PMID:10926765
- Scx (scleraxis scleraxis bHLH transcription factor): (TS21, RNA in situ) PMID:12168674

Structure: phalanx pre-cartilage condensation
Identifier: EMAPA:32720
Parent terms: is a limb pre-cartilage condensation; part of digit mesenchyme
